costal vein
Drosophila melanogaster, FlyBase phenotype annotations (phenotypic class, or the anatomical structure affected)

Vein that follows the full length of the anterior edge of the wing blade (Stark et al., 1999; Blair, 2007). Its longest (distal) segment is contiguous with wing vein L1 (Blair, 2007).

Identifier: FBbt:00004755
Synonyms: costa; marginal vein
Parent terms: is a longitudinal vein
Child terms with annotated genes: distal costal vein (1); medial costal vein (2)

Genes whose perturbation gives this phenotype (9):
- apx (apexless): apx<1>
- costakink (costakink): costakink<16e>; costakink<13>; costakink<1>; 9 more
- ds (dachsous): ds<38k> (ectopic) PMID:15175250
- hth (homothorax): hth<Meis1-P2> (somatic clone) PMID:10704395
- im (interrupted margin): im<1>
- N (Notch): N<nd-0>
- Psc (Posterior sex combs): Psc<hs.PS> PMID:8313990
- Su(z)2 (Suppressor of zeste 2): Su(z)2<hs.PS> PMID:8313990
- tetra (tetraltera): tetra<1>

Further genes annotated to more specific terms (3):
zfh2, sax, D
